# Tissue expression cluster 8: Pancreas - Proteolysis

Organism: Homo sapiens
Source: Human Protein Atlas

Genes (168):
CLDN10, GATC, TRBV6-7, BHLHA15, COCH, ERO1B, TEX11, IGF1R, MNX1, TMEM97, SCTR, RNF212, RNASE1, TMED6, NR5A2, REG1B, PGAP6, GTF2E2, ERP27, BACE1, MAT2A, ERICH5, CFTR, MBOAT4, RANBP17,
GLP1R, JADE1, CTRB1, ITPRID2, CCDC186, ALDH1L2, IFRD1, ZNF710, LFNG, REG3G, LGR4, GJC3, PRSS2, CELA3A, KCNK16, RRBP1, SERPINI2, PPY, AQP12B, LEFTY1, PNLIP, AC213203.2, SEL1L, SEC23B, ENSG00000266202,
FBXW12, PNLIPRP1, NUPR1, MKNK1, PM20D1, ARSL, SLC30A2, TRHDE, HUNK, CELA2A, SHISAL2B, SAXO3, IFT20, PTF1A, SPINK1, GAREM1, FUT1, NEURL3, PLA2G1B, SLC30A8, ATXN7, CELA3B, SSR4, PNLIPRP2, SLC25A45,
SCGB1C2, IGHJ3, CPA1, CELA2B, G6PC2, PDIA2, GPR150, NBPF12, CTRC, TPST2, EIF4EBP1, AMY2B, KIRREL2, ACSM6, GPR119, AQP12A, CATSPERB, SLC38A5, MATN4, CPA2, PRSS3, ADM2, C2CD4B, PRDX4, PACSIN2,
CGB1, PELI2, YIPF2, P4HB, GCG, GP2, SCGB2B2, PLPP5, TC2N, SPCS1, HOMER2, CELA1, PSMD6, MYCL, IL22RA1, BTG2, DYM, CEACAM16, FKBP11, ALG9, ERN1, CTRB2, INS, AQP8, SH3YL1,
RAP1GAP2, CPB1, CRYBA2, GMNN, ZSCAN2, SLC43A1, SYCN, REG1A, ICA1, RHOXF1P3, DUSP4, SLC4A4, AMY2A, BCAT1, XBP1, EPB41L4B, SPAG4, DAP, ANKEF1, CLPS, BRD2, PGGHG, ZNF98, CTRL, RBPJL,
GPHA2, CEP164, IAPP, KLK1, GRPR, SIDT2, SPSB4, SFRP5, INS-IGF2, SRPRB, MUC6, IFITM5, TIFA, CUZD1, MAP3K21, DHRS12, CEL, PRSS1
